# NACC2 (NACC family member 2)

Organism: Homo sapiens
Source: ChEA3 tissue library, breast
Content: genes co-expressed with the factor in samples of this tissue

Co-expressed genes (300):
TRAF7, INPP5A, ABCF3, FAM120A, RBP3, NPHP3-ACAD11, RP11-684B20.1, SAPCD2P1, GAPDHP36, DGKZP1, RP11-106M3.5, RP11-498M14.2, RTEL1P1, CH17-223I5.7, RP11-534P19.1, PLA2G2E, SHANK1, NRG2, RP11-561C5.7, LA16C-349E11.1, ASS1P4, SIGLEC29P, OR1X5P, CH17-223I5.1, FOXD2,
GCM2, RP11-331H2.4, CRYBB3, MTND1P33, RPL23P11, TPST2P1, RP11-1236K1.8, LYPLA2P1, RP11-113K21.1, RP11-71B7.1, STPG3, PRELID3BP2, RCC2P1, GRPEL2P3, DNAJC19P1, RP11-356O22.4, RP1-253B10.1, MOS, SLC25A6P4, AC226150.3, CTD-2503O16.3, CAMK1G, RP5-860F19.8, ELAC2, CYP2C56P,
RP11-588F10.1, RP5-1136G2.1, RP11-1030E3.2, RP11-263K4.1, BECN1P2, RP11-366M4.15, TMEM250, PDHA2, IGHV1-17, SNX18P24, AK8, RP11-403B2.3, MRPL22P1, IGFL1P2, SLC2A8, RP13-210D15.4, RP1-106C24.1, NATP, RP11-271K11.5, GAPDHP37, FAM218BP, RP11-807H22.6, AP000648.3, GOLGA8Q, AC016908.1,
KRT17P2, OR1X1P, CCDC116, SLC36A1, RP11-613H2.3, OR5BA1P, RPL29P32, KRT127P, GOLGA6B, LRRC52, GCSHP4, ARAFP2, RP11-529A4.16, RP1-276J11.3, MTCO3P31, CTD-3148I10.9, NRADDP, RP5-849L7.1, RP11-524L6.4, LDHAP1, RP11-613M5.1, RPSAP37, SPMAP2, PSMB11, AC000095.9,
MON1A, AC080002.1, OR5A1, KRT18P43, KRT8P26, TAS1R3, MPO, TTC23L, RP11-1H8.6, RP11-589M4.4, AP000445.2, INHCAP, AC114812.5, UBE2CP1, VN1R37P, SNX18P25, CCDC92, ZNRF2P1, C11orf71, LRRC37A12P, CTD-2324A24.2, RP4-801G22.3, AC008984.6, ARPC3P5, RP1-37N7.5,
RP11-2A1.1, ANG, RP11-440D17.6, ADRA1D, RP11-573C10.1, SEPHS1P6, ATP5F1AP1, H2BW1, RP11-298A10.1, CTD-2353N24.1, VENTXP5, RIN1, OCSTAMP, PRTN3, RP11-550I15.1, PPP1R1AP2, TTLL8, MYF5, RP11-795A2.3, RP11-95I19.1, MEFV, KRTAP25-1, OPTC, KRT126P, MS4A18,
C12orf42, RP11-309L24.4, RP11-432M8.20, KB-1090H4.2, AC104389.31, GOLGA8CP, KRTAP19-4, BCL9P1, FBXL15, IGHV7-81, FRG2LP, SLC35C1, PDE9A, ANKRD52, LSS, GRIK3, ABHD17AP5, AC136616.1, SURF4, RP13-395E19.2, RPS26P55, CTRB2, OR1G1, GOLGA8DP, STRA8,
HNRNPH1P2, NKIRAS2, HMGN2P46, CAMSAP1, ADAMTS7P4, CYP2G2P, PCDHB15, RP11-252O18.2, ALG1L10P, AC012075.1, POM121, PSKH1, RP11-167N4.4, IGKV2-14, MEF2B, RP3-401D24.1, CTD-2012B7.1, SLC22A12, SPSB4, POM121B, FRG2MP, NLRP9P1, PEDS1-UBE2V1, ASB10, HPS6,
RP11-47G4.1, RXRA, PLCB3, DKKL1P1, OR51L1, RP11-351I21.6, KRT18P16, USP44, VPS18, OR11J5P, LTK, RNF19BPX, RP11-313E19.1, RP11-794P6.2, HNRNPA1P31, ST13P2, CSPG4P13, NUDT14, RP11-146D12.6, RP11-327I22.3, RAPGEF1, EIF4G1, NLRP14, STK24P1, OR6C69P,
KRT17P1, DOLK, TRBV29-1, KCNN1, CTB-31N19.2, LIAT1, UMOD, ESYT1, SLC27A4, PIEZO1, DHX37, RP5-1193P9.2, POLR2MP1, RP11-232D9.1, CSPG4P10, GTF3C1, SLC17A3, MYO15A, NACC1, MAPKAP1, NIPA2P2, MRPS2, CDCP2, RAB42P1, AMOTL2,
RP11-5N19.3, ACTR3P2, KRT24, RUFY4, PRR5, PCNX3, CDC42BPB, NIBAN2, GPR162, RP11-146D12.5, LIN7B, CTXND1, RTL6, NELFB, RP11-215G15.4, FANCD2P2, ATP5MF-PTCD1, AC130360.8, ASB2, OR5D17P, ZHX3, PRRC2B, PRAMEF31P, RP11-603B24.2, VAV2,
NCS1, MEIS3P1, C6orf89, POM121C, MBL3P, NLRP2B, RPL10AP1, RP11-748H22.1, OR52E4, RP11-208G20.3, ZKSCAN4, RP11-751L19.1, MGAT1, RP11-333A23.2, AP2A1, MTA2, PRR32, DLEC1P1, INTS5, LRP10, BCL9L, C11orf68, AP5B1, AKT1S1, MED22
